# PRDX3P1

Organism: Homo sapiens
Source: miEAA, NPInter mature

microRNAs (3):
hsa-miR-135b-5p, hsa-miR-136-3p, hsa-miR-182-3p
